Hepatitis C virus subtype 1b NS5A protein
Homo sapiens, Enrichr library Virus-Host PPI P-HIPSTer 2020

Set type: human proteins that interact, or are predicted to interact, with a virus or viral protein
Resource: http://phipster.org/

Genes (22):
YWHAB, HSP90AA1, YWHAZ, YWHAG, STAT1, FN1, SRC, B2M, PXN, ITGA4, SFN, STAT3, CSNK2A1, YWHAQ, GRB2, BAG3, PHKG2, LMO3, YWHAE, CTNNB1, YWHAH, ATM
